Organism: Homo sapiens
Source: GenCC gene-disease validity submissions

Genes (1):
- COL9A3 (collagen type IX alpha 3 chain): definitive (autosomal recessive, Ambry Genetics); strong (autosomal recessive, Labcorp Genetics (formerly Invitae)) PMID:20686772 PMID:24273071; strong (autosomal recessive, G2P) PMID:24273071 PMID:30450842

Disease: Stickler syndrome, type 6
Identifier: MONDO:0031047
